# DESOGESTREL

Organism: Homo sapiens
Source: DSigDB
Evidence: text mining of abstracts

Genes named with it (3):
- SHBG (sex hormone binding globulin): PMID 24769935, 22469296, 21212911, 22795636, 20705157
- DSG1 (desmoglein 1): PMID 20504105, 21740776, 24923685, 21212911, 20839281, 22750772
- INS (insulin): PMID 21173642, 20654754, 22070369, 22795636, 22513937, 24788670
